Gene set: Fat_body
Species: Homo sapiens
Database: Enrichr library Jensen TISSUES
Set type: genes or proteins expressed in a tissue or cell type
Resource: http://tissues.jensenlab.org/

Genes (30):
ACTL8, ADH1A, ADH1B, ADH4, ADSL, AFF3, ATG13, BIRC8, ENPP4, FBXO7, FTH1, GABARAP, GABARAPL1, GABARAPL2, GIGYF1, HPGDS, INS, KDM1B, LEP, LGALS4, LPXN, MIR1-1, NPS, PGLYRP1, PIK3R4,
PSPC1, SCGB1D4, TMEM38A, ULK1, USP1
